Organism: Homo sapiens
Source: miEAA, GO Annotations indirect mature

microRNAs (247):
hsa-miR-6790-3p, hsa-miR-7110-3p, hsa-miR-5582-3p, hsa-miR-3938, hsa-miR-211-5p, hsa-miR-6504-3p, hsa-miR-3124-3p, hsa-miR-4254, hsa-miR-20b-5p, hsa-miR-627-3p, hsa-miR-136-5p, hsa-miR-206, hsa-miR-6873-3p, hsa-miR-329-3p, hsa-miR-548c-3p, hsa-miR-548a-3p, hsa-miR-382-5p, hsa-miR-6779-5p, hsa-miR-1537-5p, hsa-miR-3615, hsa-miR-5006-3p, hsa-miR-1911-3p, hsa-miR-193b-5p, hsa-miR-510-5p, hsa-miR-218-5p,
hsa-miR-205-3p, hsa-miR-200b-3p, hsa-miR-7160-5p, hsa-miR-6758-3p, hsa-miR-616-5p, hsa-miR-422a, hsa-miR-520d-5p, hsa-miR-6514-3p, hsa-miR-4701-5p, hsa-miR-26b-3p, hsa-miR-8080, hsa-miR-1303, hsa-miR-1245a, hsa-miR-4279, hsa-miR-371a-5p, hsa-miR-7158-3p, hsa-miR-3679-3p, hsa-miR-30c-1-3p, hsa-miR-224-5p, hsa-miR-5690, hsa-miR-6077, hsa-miR-4438, hsa-miR-6780a-5p, hsa-miR-92a-3p, hsa-miR-3689b-3p,
hsa-miR-2117, hsa-miR-378h, hsa-miR-4680-3p, hsa-miR-4301, hsa-miR-1273h-5p, hsa-miR-6817-3p, hsa-miR-5585-3p, hsa-miR-3689c, hsa-miR-3156-3p, hsa-miR-34b-3p, hsa-let-7c-5p, hsa-miR-4433a-3p, hsa-miR-500b-3p, hsa-miR-4768-5p, hsa-miR-6079, hsa-miR-483-5p, hsa-miR-105-5p, hsa-miR-1250-3p, hsa-miR-15a-5p, hsa-miR-652-3p, hsa-miR-4478, hsa-miR-1226-3p, hsa-miR-192-5p, hsa-miR-6821-3p, hsa-miR-548e-3p,
hsa-miR-99b-5p, hsa-miR-6499-3p, hsa-miR-588, hsa-miR-429, hsa-miR-8079, hsa-miR-3182, hsa-miR-106b-5p, hsa-miR-6729-3p, hsa-miR-6868-3p, hsa-miR-6732-3p, hsa-miR-204-5p, hsa-miR-15b-5p, hsa-miR-20a-5p, hsa-miR-940, hsa-miR-616-3p, hsa-miR-578, hsa-miR-335-5p, hsa-miR-8485, hsa-miR-223-3p, hsa-miR-4697-3p, hsa-miR-483-3p, hsa-miR-6500-3p, hsa-miR-3929, hsa-miR-935, hsa-miR-26b-5p,
hsa-miR-504-5p, hsa-miR-6809-3p, hsa-miR-30c-2-3p, hsa-miR-6808-5p, hsa-miR-1248, hsa-miR-4273, hsa-miR-17-5p, hsa-miR-1279, hsa-miR-32-5p, hsa-miR-548ar-3p, hsa-miR-599, hsa-miR-660-3p, hsa-miR-92b-3p, hsa-miR-7109-3p, hsa-miR-4755-5p, hsa-miR-4428, hsa-miR-3664-3p, hsa-miR-378i, hsa-miR-197-3p, hsa-miR-6513-3p, hsa-miR-6832-5p, hsa-miR-16-5p, hsa-miR-371b-5p, hsa-miR-6740-5p, hsa-miR-766-5p,
hsa-miR-6893-5p, hsa-miR-5586-3p, hsa-miR-580-5p, hsa-miR-6788-5p, hsa-miR-2114-3p, hsa-miR-4672, hsa-miR-6888-3p, hsa-miR-3682-3p, hsa-miR-378a-5p, hsa-miR-512-5p, hsa-miR-7161-5p, hsa-miR-6832-3p, hsa-miR-4652-3p, hsa-miR-519d-3p, hsa-miR-532-3p, hsa-miR-4452, hsa-miR-3120-5p, hsa-miR-6766-3p, hsa-miR-10b-5p, hsa-miR-607, hsa-miR-485-5p, hsa-miR-7156-5p, hsa-miR-4786-3p, hsa-miR-6843-3p, hsa-miR-4722-5p,
hsa-miR-6891-5p, hsa-miR-3671, hsa-miR-6849-3p, hsa-miR-185-5p, hsa-miR-3941, hsa-miR-3161, hsa-miR-887-5p, hsa-miR-1234-3p, hsa-miR-3187-3p, hsa-miR-603, hsa-miR-6749-3p, hsa-miR-4635, hsa-miR-1272, hsa-miR-1237-3p, hsa-miR-3650, hsa-miR-6884-5p, hsa-miR-216b-3p, hsa-miR-378a-3p, hsa-miR-571, hsa-miR-6771-3p, hsa-miR-7151-3p, hsa-miR-7107-5p, hsa-miR-548az-3p, hsa-miR-377-3p, hsa-miR-4755-3p,
hsa-miR-6894-3p, hsa-miR-4999-5p, hsa-miR-375-3p, hsa-miR-4252, hsa-miR-6848-3p, hsa-miR-4695-5p, hsa-miR-95-5p, hsa-miR-4444, hsa-miR-4742-3p, hsa-miR-6740-3p, hsa-miR-6895-3p, hsa-miR-4258, hsa-miR-524-5p, hsa-miR-630, hsa-let-7b-5p, hsa-miR-373-5p, hsa-miR-548s, hsa-miR-3689a-3p, hsa-miR-4644, hsa-miR-339-5p, hsa-miR-7-5p, hsa-miR-18a-5p, hsa-miR-215-5p, hsa-miR-10a-5p, hsa-miR-4743-3p,
hsa-miR-378c, hsa-miR-3663-5p, hsa-miR-3140-5p, hsa-miR-30b-3p, hsa-miR-4768-3p, hsa-miR-4306, hsa-miR-7108-3p, hsa-miR-765, hsa-miR-200c-3p, hsa-miR-4718, hsa-miR-548u, hsa-miR-195-5p, hsa-miR-143-5p, hsa-miR-466, hsa-miR-378e, hsa-miR-3690, hsa-let-7d-5p, hsa-miR-4649-3p, hsa-miR-92b-5p, hsa-miR-640, hsa-miR-623, hsa-miR-526b-5p, hsa-miR-3614-5p, hsa-miR-378f, hsa-miR-3173-3p,
hsa-miR-203b-3p, hsa-miR-372-5p, hsa-miR-378b, hsa-miR-93-5p, hsa-miR-362-3p, hsa-miR-6833-3p, hsa-miR-378d, hsa-miR-4665-3p, hsa-miR-548f-3p, hsa-miR-101-3p, hsa-miR-8087, hsa-miR-665, hsa-miR-1827, hsa-miR-885-5p, hsa-miR-5193, hsa-miR-3163, hsa-miR-6845-3p, hsa-miR-7853-5p, hsa-miR-6807-5p, hsa-miR-100-5p, hsa-miR-6131, hsa-miR-4435

microRNA set: transmission of nerve impulse (GO:0019226)
